GO term: heme oxidation
Species: Xenopus tropicalis
Database: Gene Ontology annotations
Description: The chemical reactions and pathways resulting in the loss of electrons from one or more atoms in heme.
Identifier: GO:0006788
Synonyms: haem oxidation
Parent terms: is a heme metabolic process; part of porphyrin-containing compound catabolic process
Aspect: biological process
Evidence codes: IBA biological aspect of ancestor; IEA electronic annotation

Genes annotated directly (2):
- hmox1 (heme oxygenase 1): acts upstream of or within, IEA | involved in, IBA
- hmox2 (heme oxygenase 2): acts upstream of or within, IEA | involved in, IBA
